GPCR, family 2, extracellular hormone receptor domain
Homo sapiens, Harmonizome dataset InterPro Predicted Protein Domain Annotations

Link: https://www.ebi.ac.uk/interpro/entry/IPR001879
Set type: protein domain
Association: protein-protein domain associations by sequence similarity to domain signatures
Measurement: association by computational motif search

Genes (26):
- ADCYAP1R1 (ADCYAP receptor type I)
- ADGRA2 (adhesion G protein-coupled receptor A2)
- ADGRA3 (adhesion G protein-coupled receptor A3)
- ADGRB1 (adhesion G protein-coupled receptor B1)
- ADGRB2 (adhesion G protein-coupled receptor B2)
- ADGRB3 (adhesion G protein-coupled receptor B3)
- ADGRF3 (adhesion G protein-coupled receptor F3)
- ADGRL1 (adhesion G protein-coupled receptor L1)
- ADGRL2 (adhesion G protein-coupled receptor L2)
- ADGRL3 (adhesion G protein-coupled receptor L3)
- CALCR (calcitonin receptor)
- CALCRL (calcitonin receptor like receptor)
- CELSR1 (cadherin EGF LAG seven-pass G-type receptor 1)
- CELSR2 (cadherin EGF LAG seven-pass G-type receptor 2)
- CELSR3 (cadherin EGF LAG seven-pass G-type receptor 3)
- CRHR2 (corticotropin releasing hormone receptor 2)
- GCGR (glucagon receptor)
- GHRHR (growth hormone releasing hormone receptor)
- GIPR (gastric inhibitory polypeptide receptor)
- GLP1R (glucagon like peptide 1 receptor)
- GLP2R (glucagon like peptide 2 receptor)
- PTH1R (parathyroid hormone 1 receptor)
- PTH2R (parathyroid hormone 2 receptor)
- SCTR (secretin receptor)
- VIPR1 (vasoactive intestinal peptide receptor 1)
- VIPR2 (vasoactive intestinal peptide receptor 2)
